regulation of granulocyte differentiation
Rattus norvegicus, Gene Ontology annotations

Any process that modulates the frequency, rate or extent of granulocyte differentiation.

Identifier: GO:0030852
Parent terms: is a regulation of myeloid leukocyte differentiation
Regulates: regulates granulocyte differentiation
Child terms with annotated genes: negative regulation of granulocyte differentiation (10); positive regulation of granulocyte differentiation (12); regulation of eosinophil differentiation (2); regulation of neutrophil differentiation (4)
Aspect: biological process
Evidence codes: ISO sequence orthology

Genes annotated directly (2):
- Rbp1 (retinol binding protein 1): acts upstream of or within, ISO
- Rara (retinoic acid receptor, alpha): acts upstream of or within, ISO

Further genes annotated to more specific terms (19):
- Adipoq (adiponectin, C1Q and collagen domain containing)
- C1qc (complement C1q C chain)
- Ceacam1 (CEA cell adhesion molecule 1)
- Cul4a (cullin 4A)
- Evi2b (ecotropic viral integration site 2B)
- Gfi1b (growth factor independent 1B transcriptional repressor)
- Hax1 (HCLS1 associated protein X-1)
- Hcls1 (hematopoietic cell specific Lyn substrate 1)
- Ikzf1 (IKAROS family zinc finger 1)
- Il5 (interleukin 5)
- Inpp5d (inositol polyphosphate-5-phosphatase D)
- Lef1 (lymphoid enhancer binding factor 1)
- Mir223 (microRNA 223)
- Prdm16 (PR/SET domain 16)
- Runx1 (RUNX family transcription factor 1)
- Tesc (tescalcin)
- Tescl (tescalcin-like)
- Trib1 (tribbles pseudokinase 1)
- Zbtb46 (zinc finger and BTB domain containing 46)
